# PMC6615864-elife-46793-supp2.xlsx-Fig7Sup1F HT1080 GW Focused-GENE MASTL

Organism: Homo sapiens
Source: Enrichr library Rummagene kinases
Set type: gene sets mined from supplementary tables of open-access papers
Resource: https://rummagene.com/

Genes (72):
- ABCB7 (ATP binding cassette subfamily B member 7)
- AHCYL1 (adenosylhomocysteinase like 1)
- ANKRD11 (ankyrin repeat domain 11)
- BAP1 (BRCA1 associated deubiquitinase 1)
- BRCA1 (BRCA1 DNA repair associated)
- BRCA2 (BRCA2 DNA repair associated)
- CAMSAP2 (calmodulin regulated spectrin associated protein family member 2)
- CIP2A (cellular inhibitor of PP2A)
- CLTC (clathrin heavy chain)
- CNBP (CCHC-type zinc finger nucleic acid binding protein)
- CUL1 (cullin 1)
- DBF4 (DBF4-CDC7 kinase regulatory subunit)
- DDX10 (DEAD-box helicase 10)
- DDX42 (DEAD-box helicase 42)
- DPY19L2 (dpy-19 like 2)
- DPY19L2P1 (DPY19L2 pseudogene 1)
- DPY19L2P2 (DPY19L2 pseudogene 2)
- EHMT2 (euchromatic histone lysine methyltransferase 2)
- ELOB (elongin B)
- FASTKD2 (FASTK mitochondrial RNA regulator 2)
- FCF1 (FCF1 rRNA-processing protein)
- FILIP1L (filamin A interacting protein 1 like)
- FIP1L1 (factor interacting with PAPOLA and CPSF1)
- FUS (FUS DNA/RNA binding protein)
- GAR1 (GAR1 ribonucleoprotein)
- HCFC1 (host cell factor C1)
- HNRNPM (heterogeneous nuclear ribonucleoprotein M)
- HTATSF1 (HIV-1 Tat specific factor 1)
- IDH3A (isocitrate dehydrogenase (NAD(+)) 3 catalytic subunit alpha)
- KIF14 (kinesin family member 14)
- LSM7 (LSM7 homolog, U6 small nuclear RNA and mRNA degradation associated)
- MCPH1 (microcephalin 1)
- MRPS10 (mitochondrial ribosomal protein S10)
- MYBBP1A (MYB binding protein 1a)
- NAA11 (N-alpha-acetyltransferase 11, NatA catalytic subunit)
- NARS2 (asparaginyl-tRNA synthetase 2, mitochondrial)
- NCAPG (non-SMC condensin I complex subunit G)
- NCAPH (non-SMC condensin I complex subunit H)
- NEDD4L (NEDD4 like E3 ubiquitin protein ligase)
- NSD2 (nuclear receptor binding SET domain protein 2)
- PABPN1 (poly(A) binding protein nuclear 1)
- PALB2 (partner and localizer of BRCA2)
- PMPCB (peptidase, mitochondrial processing subunit beta)
- POLA2 (DNA polymerase alpha 2, accessory subunit)
- POLD2 (DNA polymerase delta 2, accessory subunit)
- POLQ (DNA polymerase theta)
- RNF207 (ring finger protein 207)
- RPL36 (ribosomal protein L36)
- RPS13 (ribosomal protein S13)
- SAE1 (SUMO1 activating enzyme subunit 1)
- SLC4A7 (solute carrier family 4 member 7)
- SLU7 (spliceosome associated SLU7)
- SNRPA1 (small nuclear ribonucleoprotein polypeptide A')
- SUGT1 (SGT1 assembly cochaperone of MIS12 kinetochore complex)
- TCERG1 (transcription elongation regulator 1)
- TOMM40 (translocase of outer mitochondrial membrane 40)
- TOP1 (DNA topoisomerase I)
- TRA2B (transformer 2 beta homolog)
- TRIM29 (tripartite motif containing 29)
- TXNL4A (thioredoxin like 4A)
- UBE2H (ubiquitin conjugating enzyme E2 H)
- USP1 (ubiquitin specific peptidase 1)
- USP37 (ubiquitin specific peptidase 37)
- USP39 (ubiquitin specific peptidase 39)
- WEE1 (WEE1 G2 checkpoint kinase)
- ZMIZ1 (zinc finger MIZ-type containing 1)
- ZNG1A (Zn regulated GTPase metalloprotein activator 1A)
- ZNG1B (Zn regulated GTPase metalloprotein activator 1B)
- ZNG1C (Zn regulated GTPase metalloprotein activator 1C)
- ZNG1E (Zn regulated GTPase metalloprotein activator 1E)
- ZNG1F (Zn regulated GTPase metalloprotein activator 1F)
- ZYG11A (zyg-11 family member A, cell cycle regulator)

Study: PMC6615864
